Organism: Homo sapiens
Source: miEAA, GO Annotations indirect mature

microRNAs (230):
hsa-let-7a-5p, hsa-let-7b-5p, hsa-let-7c-5p, hsa-let-7d-5p, hsa-let-7e-5p, hsa-let-7f-5p, hsa-let-7g-5p, hsa-let-7i-5p, hsa-miR-101-3p, hsa-miR-101-5p, hsa-miR-106b-5p, hsa-miR-1182, hsa-miR-1207-5p, hsa-miR-122-5p, hsa-miR-1229-3p, hsa-miR-122b-3p, hsa-miR-124-3p, hsa-miR-1255a, hsa-miR-1255b-5p, hsa-miR-125a-3p, hsa-miR-126-5p, hsa-miR-1275, hsa-miR-128-3p, hsa-miR-1285-3p, hsa-miR-1304-5p,
hsa-miR-130a-3p, hsa-miR-130b-3p, hsa-miR-1324, hsa-miR-144-3p, hsa-miR-149-5p, hsa-miR-155-5p, hsa-miR-15b-5p, hsa-miR-16-5p, hsa-miR-17-5p, hsa-miR-181a-5p, hsa-miR-181b-5p, hsa-miR-181c-5p, hsa-miR-181d-5p, hsa-miR-1827, hsa-miR-183-5p, hsa-miR-186-5p, hsa-miR-1915-3p, hsa-miR-192-5p, hsa-miR-193a-5p, hsa-miR-194-3p, hsa-miR-197-3p, hsa-miR-200c-5p, hsa-miR-202-3p, hsa-miR-203a-3p, hsa-miR-2053,
hsa-miR-20a-5p, hsa-miR-20b-5p, hsa-miR-21-3p, hsa-miR-21-5p, hsa-miR-2115-5p, hsa-miR-215-3p, hsa-miR-215-5p, hsa-miR-216a-3p, hsa-miR-2467-3p, hsa-miR-26b-5p, hsa-miR-27a-3p, hsa-miR-27b-3p, hsa-miR-296-3p, hsa-miR-301a-3p, hsa-miR-301b-3p, hsa-miR-302c-5p, hsa-miR-3064-5p, hsa-miR-3120-5p, hsa-miR-3126-3p, hsa-miR-3135b, hsa-miR-3143, hsa-miR-3147, hsa-miR-3149, hsa-miR-3170, hsa-miR-3183,
hsa-miR-3187-5p, hsa-miR-326, hsa-miR-330-3p, hsa-miR-330-5p, hsa-miR-342-5p, hsa-miR-3652, hsa-miR-3663-5p, hsa-miR-3664-5p, hsa-miR-3666, hsa-miR-3681-3p, hsa-miR-3689d, hsa-miR-370-5p, hsa-miR-371a-5p, hsa-miR-371b-5p, hsa-miR-372-5p, hsa-miR-373-5p, hsa-miR-377-5p, hsa-miR-378g, hsa-miR-3929, hsa-miR-3934-5p, hsa-miR-3977, hsa-miR-423-3p, hsa-miR-4257, hsa-miR-4264, hsa-miR-4278,
hsa-miR-4295, hsa-miR-4423-5p, hsa-miR-4425, hsa-miR-4430, hsa-miR-4436a, hsa-miR-4447, hsa-miR-4458, hsa-miR-4472, hsa-miR-4477a, hsa-miR-4477b, hsa-miR-4478, hsa-miR-4486, hsa-miR-4500, hsa-miR-4505, hsa-miR-4524b-3p, hsa-miR-4525, hsa-miR-454-3p, hsa-miR-455-3p, hsa-miR-4651, hsa-miR-4664-5p, hsa-miR-4665-5p, hsa-miR-4666a-3p, hsa-miR-4700-3p, hsa-miR-4714-5p, hsa-miR-4716-5p,
hsa-miR-4723-3p, hsa-miR-4723-5p, hsa-miR-4763-3p, hsa-miR-4794, hsa-miR-4795-3p, hsa-miR-4797-3p, hsa-miR-4802-5p, hsa-miR-486-3p, hsa-miR-496, hsa-miR-5000-3p, hsa-miR-500a-3p, hsa-miR-501-3p, hsa-miR-5010-5p, hsa-miR-502-3p, hsa-miR-504-3p, hsa-miR-510-5p, hsa-miR-512-5p, hsa-miR-513a-5p, hsa-miR-514a-5p, hsa-miR-516a-3p, hsa-miR-516b-3p, hsa-miR-5189-5p, hsa-miR-5190, hsa-miR-519d-3p, hsa-miR-520d-5p,
hsa-miR-524-5p, hsa-miR-526b-5p, hsa-miR-543, hsa-miR-548at-5p, hsa-miR-548az-5p, hsa-miR-548c-3p, hsa-miR-548t-5p, hsa-miR-550a-3p, hsa-miR-550b-2-5p, hsa-miR-550b-3p, hsa-miR-5572, hsa-miR-5587-5p, hsa-miR-5589-5p, hsa-miR-569, hsa-miR-5693, hsa-miR-578, hsa-miR-5787, hsa-miR-590-3p, hsa-miR-600, hsa-miR-6073, hsa-miR-608, hsa-miR-6086, hsa-miR-612, hsa-miR-6131, hsa-miR-616-5p,
hsa-miR-625-5p, hsa-miR-632, hsa-miR-6499-3p, hsa-miR-6501-5p, hsa-miR-6504-5p, hsa-miR-6510-3p, hsa-miR-6516-5p, hsa-miR-664a-5p, hsa-miR-6728-3p, hsa-miR-6737-5p, hsa-miR-6747-5p, hsa-miR-6756-5p, hsa-miR-6764-5p, hsa-miR-6765-5p, hsa-miR-6766-5p, hsa-miR-6769b-3p, hsa-miR-6773-3p, hsa-miR-6782-5p, hsa-miR-6789-5p, hsa-miR-6798-5p, hsa-miR-6801-5p, hsa-miR-6804-3p, hsa-miR-6805-5p, hsa-miR-6807-5p, hsa-miR-6808-5p,
hsa-miR-6812-5p, hsa-miR-6816-3p, hsa-miR-6819-5p, hsa-miR-6824-5p, hsa-miR-6825-5p, hsa-miR-6842-3p, hsa-miR-6843-3p, hsa-miR-6848-3p, hsa-miR-6851-5p, hsa-miR-6855-5p, hsa-miR-6860, hsa-miR-6870-5p, hsa-miR-6888-3p, hsa-miR-6893-5p, hsa-miR-6894-5p, hsa-miR-7106-5p, hsa-miR-7111-3p, hsa-miR-7111-5p, hsa-miR-7154-3p, hsa-miR-7162-5p, hsa-miR-744-3p, hsa-miR-764, hsa-miR-765, hsa-miR-766-5p, hsa-miR-7847-3p,
hsa-miR-8080, hsa-miR-92a-2-5p, hsa-miR-93-5p, hsa-miR-940, hsa-miR-98-5p

microRNA set: peptide alpha-N-acetyltransferase activity (GO:0004596)
